# Fam126b

Organism: Mus musculus
Source: miEAA, miRTarBase mature

microRNAs (12):
mmu-miR-1192 mmu-miR-129-5p mmu-miR-23a-3p mmu-miR-23b-3p mmu-miR-29a-3p mmu-miR-29b-3p mmu-miR-29c-3p mmu-miR-3061-3p mmu-miR-3065-5p mmu-miR-421-3p mmu-miR-495-3p mmu-miR-547-3p
